# enlarged thoracic cavity

Organism: Mus musculus
Source: Mouse Genome Informatics, Mammalian Phenotype annotations of single-gene genotypes

increased size of the cavity in the vertebrate body enclosed by the ribcage between the diaphragm and the neck, and contains the lungs, heart, thoracic aorta, pulmonary artery and its branches, thymus gland, and the respiratory airway

Genes whose perturbation gives this phenotype (2):
- Fbn1 (fibrillin 1): Fbn1<Tsk>/Fbn1<+> PMID:176891
- Pdgfa (platelet derived growth factor, alpha): Pdgfa<tm1Cbet>/Pdgfa<tm1Cbet> PMID:8681381

Identifier: MP:0004735
Synonyms: increased thoracic cavity size
Parent terms: is a abnormal thoracic cavity morphology
